HCMV Early Events R-HSA-9609690
Homo sapiens, Enrichr library Reactome 2022

Set type: genes taking part in a curated pathway
Resource: https://reactome.org/download-data

Genes (96):
AAAS, CBX1, CD46, CREB1, DAXX, DUT, DYNC1H1, DYNC1I1, DYNC1I2, DYNC1LI1, DYNC1LI2, DYNLL1, DYNLL2, EED, EGFR, EZH2, GPS2, H2AC1, H2AC11, H2AC12, H2AC14, H2AC19, H2AC20, H2AC21, H2AC25,
H2AC4, H2AC6, H2AC7, H2BC1, H2BC11, H2BC12, H2BC13, H2BC14, H2BC15, H2BC17, H2BC18, H2BC21, H2BC26, H2BC3, H2BC4, H2BC5, H2BC9, H3C13, H3C7, H4C15, HDAC3, HSD17B4, IRS1, ITGB1, KCNH8,
NCOR1, NCOR2, NDC1, NFKB1, NUP107, NUP133, NUP153, NUP155, NUP160, NUP188, NUP205, NUP210, NUP214, NUP35, NUP37, NUP42, NUP43, NUP50, NUP54, NUP58, NUP62, NUP85, NUP88, NUP93, NUP98,
PCSK1, PCSK2, PML, POM121, POM121C, RANBP2, RBBP4, RBBP7, RNASE1, RNASE7, RRM1, SEC13, SEH1L, SUZ12, TBL1X, TBL1XR1, TPR, TRIM28, TXN2, UCN3, USH2A
